protein-glutaryllysine deglutarylase activity
Homo sapiens, Gene Ontology annotations

Catalysis of the reaction: N(6)-glutaryl-L-lysyl-[protein] + NAD+ + H2O = 2''-O-glutaryl-ADP-D-ribose + nicotinamide + L-lysyl-[protein].

Identifier: GO:0061697
Parent terms: is a NAD-dependent protein lysine deacylase activity
Aspect: molecular function
Evidence codes: EXP inferred from experiment; IBA biological aspect of ancestor; IDA direct assay; IEA electronic annotation

Genes annotated directly (2):
- SIRT5 (sirtuin 5): enables, EXP PMID:24703693; IDA PMID:24703693; IBA; IEA
- SIRT7 (sirtuin 7): enables, IDA PMID:31542297; IBA; IEA
